cerebellar climbing fiber to Purkinje cell synapse
Homo sapiens, Gene Ontology annotations

A synapse of a climbing fiber onto the dendrites of a Purkinje cell in cerebellum. The climbing fiber originates from the inferior olivary nucleus of the medulla oblongata.

Identifier: GO:0150053
Synonyms: cerebellar climbing fibre to Purkinje cell synapse
Parent terms: is a asymmetric, glutamatergic, excitatory synapse
Aspect: cellular component
Evidence codes: IEA electronic annotation

Genes annotated directly: is active in, IEA (9):
PLXNC1, SORT1, C1QL1, ITGB1, GRN, ADGRB3, TMEM240, C1QL2, PLXNA4
